Organism: Homo sapiens
Source: Rat Genome Database disease ontology annotations
Evidence codes: EXP inferred from experiment; IAGP association of genotype and phenotype

Genes annotated directly (1):
- UPF3B (UPF3B regulator of nonsense mediated mRNA decay): EXP from CTD; IAGP from ClinVar; IAGP from OMIM; 6 more

Disease: syndromic X-linked intellectual disability 14
A syndromic X-linked intellectual disability characterized by mild to severe intellectual disability, autistic features, slender build, poor musculature, long, thin face, high-arched palate, high nasal bridge, and pectus deformities that has material basis in mutation in the UPF3B gene on chromosome Xq24.
Identifier: DOID:0060821
Synonyms: MRXS14; syndromic X-linked intellectual developmental disorder 14; syndromic X-linked mental retardation 14
Parent terms: is a syndromic X-linked intellectual disability
